regulation of type I interferon-mediated signaling pathway
Homo sapiens, miEAA, miRPathDB GO Biological process mature

microRNAs (4):
- hsa-miR-296-5p
- hsa-miR-155-5p
- hsa-miR-186-5p
- hsa-miR-17-3p
